# Alstrom Syndrome Progression (Hypothesis)

Organism: Homo sapiens
Source: Enrichr library Elsevier Pathway Collection
Set type: genes taking part in a curated pathway
Resource: http://www.transgene.ru/disease-pathways/

Genes (11):
ACTN1 SP1 SLC2A1 SLC2A4 MYO5B RINT1 SLC2A2 HAP1 ALMS1 RFX1 ACTN4
